Gene set: spliceosomal tri-snRNP complex assembly
Species: Homo sapiens
Database: Harmonizome dataset GO Biological Process Annotations 2023
Description: The formation of a tri-snRNP complex containing U4 and U6 (or U4atac and U6atac) snRNAs and U5 snRNAs and associated proteins. This includes reannealing of U4 and U6 (or U4atac and U6atac) snRNAs released from previous rounds of splicing to reform the U4/U6 snRNP (or U4atac/U6atac snRNP) as well as the subsequent association of the U5 snRNP with the U4/U6 snRNP (or U4atac/U6atac snRNP) to form a tri-snRNP that is ready to reassemble into another spliceosome complex. (Gene Ontology, GO_0000244)
Link: http://amigo.geneontology.org/amigo/term/GO_0000244
Set type: biological process
Association: gene-biological process associations from curated gene annotations
Measurement: association by literature curation

Genes (14):
- AAR2 (AAR2 splicing factor)
- CD2BP2 (CD2 cytoplasmic tail binding protein 2)
- DDX20 (DEAD-box helicase 20)
- LSM2 (LSM2 homolog, U6 small nuclear RNA and mRNA degradation associated)
- PRPF19 (pre-mRNA processing factor 19)
- PRPF3 (pre-mRNA processing factor 3)
- PRPF31 (pre-mRNA processing factor 31)
- PRPF6 (pre-mRNA processing factor 6)
- PRPF8 (pre-mRNA processing factor 8)
- SART3 (spliceosome associated factor 3, U4/U6 recycling protein)
- SRSF10 (serine and arginine rich splicing factor 10)
- SRSF12 (serine and arginine rich splicing factor 12)
- TSSC4 (tumor suppressing subtransferable candidate 4)
- USP4 (ubiquitin specific peptidase 4)
